Mpp10 complex
Danio rerio, Gene Ontology annotations

A protein complex that forms a subcomplex of the 90S preribosome. In S. cerevisiae, it is composed of Mpp10p, Imp3p and Imp4p.

Identifier: GO:0034457
Parent terms: is a nuclear protein-containing complex; part of nucleolus; part of 90S preribosome
Aspect: cellular component
Evidence codes: IBA biological aspect of ancestor; IEA electronic annotation; IPI physical interaction

Genes annotated directly (2):
- imp3 (IMP U3 small nucleolar ribonucleoprotein 3): part of, IPI with mphosph10 PMID:30773582; IBA
- mphosph10 (M-phase phosphoprotein 10 (U3 small nucleolar ribonucleoprotein)): part of, IPI with imp3 PMID:30773582; IPI with imp4 PMID:30773582; IEA
